oxidation-dependent protein catabolic process
Arabidopsis thaliana, Gene Ontology annotations

The chemical reactions and pathways resulting in the breakdown of a protein or peptide by hydrolysis of its peptide bonds, initiated by the oxidation of one or more amino acid residues in the protein.

Identifier: GO:0070407
Synonyms: oxidation-dependent protein breakdown; oxidation-dependent protein catabolism; oxidation-dependent protein degradation; oxidation-dependent proteolysis; oxidized protein catabolic process
Parent terms: is a modification-dependent protein catabolic process
Aspect: biological process
Evidence codes: IEA electronic annotation

Genes annotated directly (3):
- LON1 (lon protease 1): involved in, IEA
- LON3 (lon protease 3): involved in, IEA
- LON4 (lon protease 4): involved in, IEA
